Relations of Homo sapiens MAP4K3 in curated interaction databases, through Pathway Commons

MAP4K3 interacts with ACE2 (BioGRID) [PMID 35894122]; BICD2 (BioGRID) [PMID 28718761]; BIN1 (HPRD) [PMID 11384986]; CAV1 (BioGRID) [PMID 34079125]; CDC37 (BioGRID) [PMID 32640226]; COA7 (BioGRID) [PMID 32640226]; COPS5 (IntAct/BioGRID) [PMID 20936779]; CRKL (BioGRID) [PMID 32640226]; DAP3 (BioGRID) [PMID 32640226]; DBNL (BioGRID) [PMID 32640226]; EBNA1BP2 (BioGRID) [PMID 32640226]; FCRL3 (BioGRID) [PMID 33961781]; G3BP1 (BioGRID) [PMID 32640226]; G3BP2 (BioGRID) [PMID 32640226]; GAN (BioGRID) [PMID 26460568]; GRB2 (IntAct/BioGRID) [PMID 17474147, 20936779, 21706016, 32640226, 36736316]; HNRNPA3 (BioGRID) [PMID 32640226]; HSPA1A (BioGRID) [PMID 36736316]; HSPA1B (BioGRID) [PMID 36736316]; HSPA7 (BioGRID) [PMID 36736316]; IL13RA1 (IntAct/BioGRID) [PMID 28514442]; INPPL1 (BioGRID) [PMID 32640226]; ITSN2 (IntAct/BioGRID) [PMID 20936779]; KRAS (IntAct/BioGRID) [PMID 30194290]; LCP2 (IntAct) [PMID 21983831].
MAP4K3 interacts with LIN28B (BioGRID) [PMID 32640226]; LOXL2 (BioGRID) [PMID 31409639, 33961781]; MAP4K2 (BioGRID) [PMID 32640226]; MAP4K5 (IntAct/BioGRID) [PMID 28514442, 32640226, 32707033, 33961781]; MRPL11 (BioGRID) [PMID 32640226]; MRPS10 (BioGRID) [PMID 32640226]; MRPS11 (BioGRID) [PMID 32640226]; MRPS14 (BioGRID) [PMID 32640226]; MRPS16 (BioGRID) [PMID 32640226]; MRPS17 (BioGRID) [PMID 32640226]; MRPS18B (BioGRID) [PMID 32640226]; MRPS2 (BioGRID) [PMID 32640226]; MRPS23 (BioGRID) [PMID 32640226]; MRPS25 (BioGRID) [PMID 32640226]; MRPS28 (BioGRID) [PMID 32640226]; MRPS33 (BioGRID) [PMID 32640226]; MRPS34 (BioGRID) [PMID 32640226]; MRPS35 (BioGRID) [PMID 32640226]; MRPS5 (BioGRID) [PMID 32640226]; MRPS6 (BioGRID) [PMID 32640226]; MRPS7 (BioGRID) [PMID 32640226]; MRPS9 (BioGRID) [PMID 32640226]; MYC (BioGRID) [PMID 29467282]; NCK1 (IntAct) [PMID 17474147]; NOP16 (BioGRID) [PMID 32640226].
MAP4K3 interacts with NRAS (IntAct/BioGRID) [PMID 30194290]; NTRK1 (BioGRID) [PMID 25921289]; OCLN (BioGRID) [PMID 34079125]; PCBP1 (IntAct/BioGRID) [PMID 25852190]; PPP2CA (BioGRID) [PMID 32640226]; PRKCQ (IntAct) [PMID 21983831]; PTER (BioGRID) [PMID 36736316]; RAB8A (IntAct) [PMID 29125462]; RPL30 (BioGRID) [PMID 32640226]; RPL36 (BioGRID) [PMID 32640226]; RPL37A (BioGRID) [PMID 32640226]; RPL5 (BioGRID) [PMID 32640226]; RPS27A (DIP) [PMID 19587239]; RPSA (BioGRID) [PMID 32640226]; RTL1 (BioGRID) [PMID 36736316]; SH3GL1 (BioGRID) [PMID 32640226]; SH3GL2 (HPRD) [PMID 11384986]; SH3GL3 (BioGRID) [PMID 32640226]; SH3RF1 (IntAct/BioGRID) [PMID 20936779]; SHC1 (BioGRID) [PMID 32640226]; SLC16A8 (BioGRID) [PMID 32640226]; SNRPB2 (BioGRID) [PMID 32640226]; SNRPD1 (BioGRID) [PMID 32640226]; SNRPF (BioGRID) [PMID 32640226]; SNX9 (BioGRID) [PMID 32640226].
MAP4K3 interacts with SORBS1 (IntAct/BioGRID) [PMID 20936779]; STRN4 (BioGRID) [PMID 32640226]; TMA16 (BioGRID) [PMID 32640226]; TRAF7 (BioGRID) [PMID 36736316]; TRIM67 (BioGRID) [PMID 36215168]; UBA52 (DIP) [PMID 19587239]; UBB (DIP) [PMID 19587239]; UBC (IntAct/DIP) [PMID 19587239]; USP10 (BioGRID) [PMID 32640226]; VAPB (IntAct/BioGRID) [PMID 28514442, 33961781]; YPEL5 (BioGRID) [PMID 32640226]; YWHAG (BioGRID) [PMID 36736316]; ZNF423 (IntAct/BioGRID) [PMID 32707033]; ZRANB1 (BioGRID) [PMID 35944360].